Organism: Canis lupus familiaris
Source: Gene Ontology annotations
Aspect: biological process
Evidence codes: IEA electronic annotation

Genes annotated directly: involved in, IEA (14):
- LOC100686848 (monocarboxylate transporter 1-like)
- LOC119866851 (monocarboxylate transporter 1-like)
- SLC16A11 (solute carrier family 16 member 11)
- SLC16A13 (solute carrier family 16 member 13)
- SLC16A14 (solute carrier family 16 member 14)
- SLC16A3 (solute carrier family 16 member 3)
- SLC16A4 (solute carrier family 16 member 4)
- SLC16A5 (solute carrier family 16 member 5)
- SLC16A6 (solute carrier family 16 member 6)
- SLC16A7 (solute carrier family 16 member 7)
- SLC16A8 (solute carrier family 16 member 8)
- SLC16A9 (solute carrier family 16 member 9)
- SLC6A11 (solute carrier family 6 member 11)
- SLC6A12 (solute carrier family 6 member 12)

Further genes annotated to more specific terms (85):
- A0A8I3PQY0
- A0A8I3Q020
- A0A8I3RXJ7
- ABCB11 (ATP binding cassette subfamily B member 11)
- ABCB4 (ATP binding cassette subfamily B member 4)
- ABCC11 (ATP binding cassette subfamily C member 11)
- ABCC2 (ATP binding cassette subfamily C member 2)
- ABCD1 (ATP binding cassette subfamily D member 1)
- ABCD2 (ATP binding cassette subfamily D member 2)
- ABCD3 (ATP binding cassette subfamily D member 3)
- ABCD4 (ATP binding cassette subfamily D member 4)
- ACE (angiotensin I converting enzyme)
- APOE (apolipoprotein E)
- ATP8B1 (ATPase phospholipid transporting 8B1)
- CD36 (CD36 molecule)
- CPT1A (carnitine palmitoyltransferase 1A)
- CPT1B (carnitine palmitoyltransferase 1B)
- CPT2 (carnitine palmitoyltransferase 2)
- CRABP1 (cellular retinoic acid binding protein 1)
- DRD2 (dopamine receptor D2)
- DRD3 (dopamine receptor D3)
- DRD4 (dopamine receptor D4)
- FABP1 (fatty acid binding protein 1)
- FABP4 (fatty acid binding protein 4)
- FABP9 (fatty acid binding protein 9)
- LEP (leptin)
- LOC100686507 (fatty acid-binding protein, adipocyte-like)
- LOC119869278 (lysosomal cobalamin transporter ABCD4)
- LOC487015 (myelin P2 protein)
- MFSD2A (MFSD2 lysolipid transporter A, lysophospholipid)
- MPC1 (mitochondrial pyruvate carrier 1)
- MPC2 (mitochondrial pyruvate carrier 2)
- NHERF1 (NHERF family PDZ scaffold protein 1)
- NMUR2 (neuromedin U receptor 2)
- NOS2 (nitric oxide synthase 2)
- PLA2G10 (phospholipase A2 group X)
- PLA2G12A (phospholipase A2 group XIIA)
- PLA2G12B (phospholipase A2 group XIIB)
- PLA2G1B (phospholipase A2 group IB)
- PLA2G2C (phospholipase A2 group IIC)
- PLA2G2D (phospholipase A2 group IID)
- PLA2G2E (phospholipase A2 group IIE)
- PLA2G2F (phospholipase A2 group IIF)
- PLA2G3 (phospholipase A2 group III)
- PLA2G5 (phospholipase A2 group V)
- PROCA1 (protein interacting with cyclin A1)
- RBP1 (retinol binding protein 1)
- RBP7 (retinol binding protein 7)
- RPS6KB1 (ribosomal protein S6 kinase B1)
- SLC10A1 (solute carrier family 10 member 1)
- SLC10A2 (solute carrier family 10 member 2)
- SLC10A3 (solute carrier family 10 member 3)
- SLC10A4 (solute carrier family 10 member 4)
- SLC10A6 (solute carrier family 10 member 6)
- SLC16A12 (solute carrier family 16 member 12)
- SLC17A5 (solute carrier family 17 member 5)
- SLC22A1 (solute carrier family 22 member 1)
- SLC22A11 (solute carrier family 22 member 11)
- SLC22A13 (solute carrier family 22 member 13)
- SLC22A2 (solute carrier family 22 member 2)
- SLC22A6 (solute carrier family 22 member 6)
- SLC25A17 (solute carrier family 25 member 17)
- SLC25A35 (solute carrier family 25 member 35)
- SLC26A7 (solute carrier family 26 member 7)
- SLC27A1 (solute carrier family 27 member 1)
- SLC27A2 (solute carrier family 27 member 2)
- SLC27A3 (solute carrier family 27 member 3)
- SLC27A4 (solute carrier family 27 member 4)
- SLC27A5 (solute carrier family 27 member 5)
- SLC27A6 (solute carrier family 27 member 6)
- SLC51A (solute carrier family 51 member A)
- SLC51B (SLC51 subunit beta)
- SLC5A12 (solute carrier family 5 member 12)
- SLC5A6 (solute carrier family 5 member 6)
- SLC5A8 (solute carrier family 5 member 8)
- SLC6A8 (solute carrier family 6 member 8)
- SLCO1A2 (solute carrier organic anion transporter family member 1A2)
- SLCO1B2 (solute carrier organic anion transporter family member 1B2)
- SLCO1C1 (solute carrier organic anion transporter family member 1C1)
- SLCO2A1 (solute carrier organic anion transporter family member 2A1)
- SLCO2B1 (solute carrier organic anion transporter family member 2B1)
- SLCO3A1 (solute carrier organic anion transporter family member 3A1)
- SLCO4A1 (solute carrier organic anion transporter family member 4A1)
- TSPO2 (translocator protein 2)
- UCP2 (uncoupling protein 2)

GO term: monocarboxylic acid transport
The directed movement of monocarboxylic acids into, out of or within a cell, or between cells, by means of some agent such as a transporter or pore.
Identifier: GO:0015718
Parent terms: is a carboxylic acid transport
Child terms with annotated genes: acetate transport (1); pyruvate transport (5); phosphoenolpyruvate transport (1); bile acid and bile salt transport (15); lactate transport (6); uronic acid transmembrane transport (1); biotin transport (1); creatine transmembrane transport (3); pantothenate transmembrane transport (1); fatty acid transport (57); bile acid secretion (4); aldonate transmembrane transport (1); 5-aminolevulinic acid import across plasma membrane (1); nicotinate transport (2)
